ZNF805 (zinc finger protein 805)
Homo sapiens, ChEA3 tissue library, prostate

Content: genes co-expressed with the factor in samples of this tissue

Co-expressed genes (300):
KLHL11, ZNF845, ZKSCAN2, ZNF267, ZNF256, ZNF28, ZNF57, ZNF484, C21orf91, ZNF543, PARG, AGO2, LRRC37A15P, WRN, RIC1, RP11-611O2.3, RP11-15H20.8, ZNF322, PRPF18, HDX, ARK2N, CSNK1G1, MID2, SLC25A51, CTD-2331H12.8,
MAP3K1, RP11-618P13.1, ALG10, SLC30A5, NRIP1, ZNF134, ZNF398, SMG1P2, FHIP1A, ZNF286A, DCP1A, OBI1, ZNF749, GPR151, TMF1, CTD-2583A14.10, ZNF41, MED13, ASCC3, MFAP3, C3orf38, USP38, ERCC6L2, RCL1, ZFAT,
TMPPE, LRRC37A16P, PALB2, FAM91A1, ZNF468, BMS1, DIP2B, AQR, ZNF701, ZNF816, HECTD1, RP11-475I24.9, ZNF12, CNOT1, DYRK1A, RP11-27I1.4, ZNF17, CCDC150P1, ZNF800, ZNF550, CREB1, FNIP1, CHM, CCNT1, HAPSTR1,
DYRK2, EXPH5, MTRF1L, ZNRF2P2, GS1-114I9.3, RP11-477J21.2, NUP50, KRT18P4, FRS2, ZBTB34, RAPGEF6, RP11-255H23.2, ZNF304, ZRANB1, VCPIP1, KRT8P46, ASB7, RPL7P52, ASXL2, ZNF184, RPL23AP55, YTHDF3, REST, FEM1B, TULP4,
ZNF823, LL22NC03-80A10.6, ARFGEF2, NFATC3, ZNF525, NOL10, CASP8AP2, SYNJ2BP-COX16, FLVCR2, EIF2AK3, AC092835.2, KLHL15, PRR14L, TRGV3, SBNO1, FBXW10B, SCAMP1, RELL1, PRSS2, PPP4R2, USP9X, ZBTB32, WDR89, MDN1, ANKRD40,
CSNK1A1, CD99P1, MOSMO, PKD1L3, PARGP1, WDR36, SPOPL, UBXN8, HEATR1, SLC2A3P4, ZNF420, RNF111, BMS1P7, ATR, AL365273.1, RP11-505K9.4, MIER3, PPP1R2, UTP20, CTC-459F4.6, ZBTB21, RLIM, RP11-73B2.6, PA2G4P4, RP11-55J15.2,
HSPA14, TAOK1, ZNF808, RP11-632K20.2, MED23, ZBTB45P1, HNRNPA1P15, FDPSP7, SEC24B, C3orf85, RP11-213G2.1, IDI2, BPIFB9P, RP11-343C2.9, NUDT3, STK4, EFL1, FBXO30, ANKRD18CP, MAX, EAF1, GAN, RP11-697N18.3, RP11-77K12.5, CTD-2547E10.6,
MTRNR2L6, UBE4A, LMTK2, RP11-157L3.6, NPAT, MED6, ZFP90, RP11-104G3.2, RP13-210D15.9, UGT2A3, MT1H, H2BC4, RP11-407P15.1, AC027682.1, ZNF460, RP11-755J8.1, HIVEP2, RP11-453E17.3, ARHGAP42, TBC1D26, RP11-236F9.2, USP37, GNA13, KLF17P2, SMURF2P1,
ACVR2A, CYP2G1P, CR848007.2, MRAP, MRPL35P3, MTRNR2L8, FUT4, MRPS31P4, BIRC6, ZNF254, IMPA1P1, RP11-145E5.5, NUP153, TCP10L, LINC00674, REP15, XX-FW81066F1.2, RP11-123K3.4, ZNF81, PIGN, MTERF1, SPTLC1P1, SIGLEC22P, TXNL4B, AC093724.2,
RP11-100G15.10, ZNF451, LINC03124, PARP4P3, CCL3L3, RPL23AP51, IQCH, RP11-369J21.13, RP11-605P22.1, RAB40AL, DPY19L4, IBTK, CTD-3105H18.16, CTD-2313N18.7, FGF10, H2BC18, RP11-50E11.2, PAX9, ANKRD62P1, GRPEL2, UTP15, LRRC37A6P, RP11-111F5.5, SMIM2, ENDOU,
AC025263.3, EEF1DP2, PANK3, RP11-23J9.6, RP11-1221G12.2, TBC1D14, RP11-433C9.3, RP5-937E21.8, DMBT1, ALPI, RHOXF1P1, BCRP7, TCAF2P1, DEFB109B, TSSK2, REG3A, OR2C3, PPP1R2P1, RP11-15B24.3, CEP192, ZSCAN32, GLUD1P6, RP11-192I24.1, CDC5L, MNAT1,
DEFB131A, PSPC1P1, ANKFN1, HAND2, STAM, CSH1, PTCHD3P1, RP11-1277A3.2, AC007228.8, CLDN34, OR6E1P, GS1-124K5.8, CLCP1, RBMY2BP, BMS1P21, KRT18P31, RP11-343C2.7, CLEC20A, TMEM247, RP11-330M2.4, ESRRAP2, RP13-210D15.4, BMS1P4, RP11-58C22.1, AC004381.8
